FLRT3 (Homo sapiens): relations recorded in curated interaction databases

FLRT3 interacts with ADGRL3 (IntAct/DIP) [PMID 26235030]; APP (IntAct/BioGRID) [PMID 26960425]; ARF6 (BioGRID) [PMID 34079125]; C11orf52 (BioGRID) [PMID 34079125]; CALR (IntAct/BioGRID) [PMID 30021884]; CAV1 (BioGRID) [PMID 34079125]; CD81 (IntAct) [PMID 32900848]; DDX39A (BioGRID) [PMID 32393512]; FGFR1 (HPRD) [PMID 16440004]; FLRT1 (IntAct/BioGRID) [PMID 28514442, 33961781]; GJA1 (BioGRID) [PMID 34079125]; HDLBP (BioGRID) [PMID 36244648]; KCNJ2 (IntAct) [PMID 32541000]; KRAS (BioGRID) [PMID 30639242, 34079125]; MBLAC2 (IntAct/BioGRID) [PMID 28514442, 33961781]; PHB2 (IntAct) [PMID 17353931]; RAF1 (BioGRID) [PMID 36244648]; RHOG (BioGRID) [PMID 31871319]; UNC5B (BioGRID) [PMID 21673655].
FLRT3 is in a complex with ADGRL3 (CORUM) [PMID 26235030]; UNC5B (CORUM) [PMID 26235030]; UNC5D (CORUM) [PMID 26235030].